Organism: Homo sapiens
Source: Blood transcription modules (Li and others, 2014)

Genes (45):
C5AR1, ITGAX, WDFY3, DYSF, FES, NPL, CXCR2, TLR6, TLR4, MYD88, TLR7, NFE2, TLR2, LILRB3, KCNJ15, NCF4, TLR8, TLR1, LILRB1, FPR1, FCGR1A /// FCGR1C, P2RY13, LILRB2, TLR5, MGAM,
AQP9, APOBR, PADI4, LILRA6, PILRA, ANPEP, FCAR, FGR, HSPA6, FCGR1BP, KCNJ2, IRAK3, FCGR2C, CSF3R, LY96, BST1, TYROBP, FPR2, SIGLEC9, ALOX5

Module: TLR and inflammatory signaling (M16)
